GO term: cellular response to dehydroepiandrosterone
Species: Rattus norvegicus
Database: Gene Ontology annotations
Description: Any process that results in a change in state or activity of a cell (in terms of movement, secretion, enzyme production, gene expression, etc.) as a result of a dehydroepiandrosterone stimulus.
Identifier: GO:1903495
Parent terms: is a cellular response to lipid; is a cellular response to alcohol; is a cellular response to ketone; is a response to dehydroepiandrosterone
Aspect: biological process
Evidence codes: IEP expression pattern

Genes annotated directly (1):
- Ucp1 (uncoupling protein 1): involved in, IEP PMID:12659879
